GO term: synaptic vesicle transport
Species: Xenopus tropicalis
Database: Gene Ontology annotations
Description: The directed movement of synaptic vesicles.
Identifier: GO:0048489
Parent terms: is a transport; is a cellular process; is a establishment of vesicle localization; is a synaptic vesicle localization
Child terms with annotated genes: synaptic vesicle budding (5); synaptic vesicle cytoskeletal transport (6)
Aspect: biological process
Evidence codes: IBA biological aspect of ancestor

Genes annotated directly: involved in, IBA (10):
- cdk5 (cyclin-dependent kinase 5)
- htt (huntingtin)
- lin7a (lin-7 homolog A)
- lin7b (lin-7 homolog B)
- LOC100485206 (volume-regulated anion channel subunit LRRC8C)
- pdzd11 (PDZ domain containing 11)
- snapin (SNAP-associated protein)
- snca (synuclein alpha)
- spg11 (SPG11, spatacsin vesicle trafficking associated)
- tmem230 (transmembrane protein 230)

Further genes annotated to more specific terms (10):
- ap3b1 (adaptor related protein complex 3 subunit beta 1)
- ap3b2 (adaptor related protein complex 3 subunit beta 2)
- ap3d1 (adaptor related protein complex 3 subunit delta 1)
- bloc1s1 (biogenesis of lysosomal organelles complex 1 subunit 1)
- bloc1s2 (biogenesis of lysosomal organelles complex-1, subunit 2)
- dnm1 (dynamin 1)
- dnm2 (dynamin 2)
- dnm3 (dynamin 3)
- dtnbp1 (dystrobrevin binding protein 1)
- mx1 (MX dynamin-like GTPase 1)
